# cellular response to nicotine

Organism: Canis lupus familiaris
Source: Gene Ontology annotations
Aspect: biological process
Evidence codes: IEA electronic annotation

Any process that results in a change in state or activity of a cell (in terms of movement, secretion, enzyme production, gene expression, etc.) as a result of a nicotine stimulus.

Genes annotated directly (3):
- B2M (beta-2-microglobulin): involved in, IEA
- RELA (RELA proto-oncogene, NF-kB subunit): involved in, IEA
- TNF (tumor necrosis factor): involved in, IEA

Identifier: GO:0071316
Parent terms: is a response to nicotine; is a cellular response to chemical stimulus
